# NAD-dependent protein lysine deacetylase activity

Organism: Arabidopsis thaliana
Source: Gene Ontology annotations
Aspect: molecular function
Evidence codes: IEA electronic annotation

Catalysis of the reaction: N(6)-acetyl-L-lysyl-[protein] + NAD+ + H2O = L-lysyl-[protein] + 2''-O-acetyl-ADP-D-ribose + nicotinamide. This reaction transfers an acetyl group from a protein to NAD, producing nicotinamide.

Genes annotated directly (2):
- SRT1 (sirtuin 1): enables, IEA
- SRT2 (sirtuin 2): enables, IEA

Identifier: GO:0034979
Synonyms: NAD(+)-dependent protein deacetylase
Parent terms: is a NAD-dependent protein lysine deacylase activity
Child terms with annotated genes: histone deacetylase activity, NAD-dependent (1)
